# RBCK1 (RANBP2-type and C3HC4-type zinc finger containing 1)

Organism: Homo sapiens
Source: ChEA3 tissue library, brain
Content: genes co-expressed with the factor in samples of this tissue

Co-expressed genes (300):
BSG, CDC42EP1, CTSD, TMEM259, FURIN, ACADVL, ACTN4, PRKCSH, CTSZ, LY6E, ANAPC2, ARHGDIA, GRINA, INTS1, TICAM1, PYGB, SPATA20, NUCB1, PNPLA6, ATN1, ADAM15, HLA-C, PKM, PARP10, DPP7,
OGFR, HLA-E, MAFK, GIPC1, CAPN1, SCAF1, FBXW5, ZMIZ2, ZYX, NHERF2, PRRC2A, RPS6KA4, CLUH, RUSF1, BTBD2, CIC, SUN2, NCOR2, ATP6AP1, SSH3, CLPTM1, IDUA, ALDOA, CAPNS1, PPAN-P2RY11,
TESK1, CD81, PLEC, SNRNP70, LGALS3BP, MLF2, FKBP8, EPHX1, GAS2L1, RAB1B, PKN1, LTBP3, ATXN2L, PSAP, SQSTM1, PLXND1, ARFGAP1, SBF1, RAVER1, PLXNB2, PLXNB3, POLR2A, SLC7A5, USF2, TPP1,
INF2, LMF2, HPCAL1, BOK, TLE5, MBOAT7, ACAP3, GRK2, MAP4, MTSS2, ARHGAP23, G6PD, EHBP1L1, TFE3, PPP6R1, IRF2BP1, APLP1, KLC2, MAF1, ARHGEF1, MINK1, SLC4A2, SMG5, TNS2, FLOT1,
BCL9L, GGT7, ZBTB7B, PTPA, LENG8, RAB5C, HLA-A, PFKP, TSC22D4, CRYAB, TAP2, IGSF8, HDAC10, NDRG1, NFIX, TEKTIP1, UBA1, DVL1, PIEZO1, WBP2, GRN, CSRP1, PRKACA, PIP5K1C, TMBIM1,
NR1D1, GDI1, DNAJB2, CLIP2, SBNO2, DAB2IP, OGDH, ARSA, TPD52L2, RHOB, TRIM47, ITM2C, ARAP1, GPAA1, GPC1, RAB11B, VSIR, ABCA2, CRAT, RALGDS, CENPB, PFKL, ABTB1, GSK3A, PPP1R12C,
FASTK, ACO2, TPCN1, ABHD8, AP2A1, TBC1D9B, AP2M1, ARHGEF2, SHISA4, TSSK5P, TMEM94, HGS, NAPA, PNPLA2, BIN1, FLII, NUMA1, PACS1, LAMP1, MAP2K2, ITM2B, PTPN23, CIZ1, EPS8L2, SH3GLB2,
PKD1, TGFA, AREG, PKD1P1, MGRN1, PTGDS, KAT2A, GSN, TUBB4A, P4HB, UPF1, TLE2, LAMA5, DMPK, ZNF358, PPP2R5B, GIT1, GNAS, NDST1, TOM1L2, MAPK8IP3, GANAB, PDIA2, HID1, ATP6V0E2,
PITPNM1, MLLT6, KIFC2, TAOK2, ARF1, CHPF, ITPR3, CDK18, CTSF, NFE2L1, DGCR2, TNFSF12, CDC37, XAB2, RIPOR1, KRT80, BAG6, EML3, SLC22A17, BCL2L1, EVI5L, ARHGEF17, PHLDB1, CADM4, PRDX5,
AGAP3, BCL6, ZNF865, HIP1R, PXN, NLGN2, NPDC1, CEP170B, PLEKHB1, NDOR1, RP11-5A19.5, CAMTA2, TNK2, RUSC2, ITGB4, CCDC78, ISY1-RAB43, AKT1, SREBF2, ROGDI, PLD3, TCIRG1, ITPK1, ZC3H7B, U2AF2,
S100A16, MICALL2, AJM1, ATP13A2, TMEM132A, ADORA1, GJD3, ENG, EEF1A2, SGTA, CLIP3, GPRC5B, FZR1, FA2H, OPLAH, USP20, TRAF7, ENTPD6, GPS1, MAP1LC3A, GUK1, SLC75A1, MYRF, SHFL, GNB1,
RP11-295K3.1, DENND4B, TNPO2, SEMA3B, PCDHGC3, ANKRD52, GAS6, KIF1C, NPEPL1, UBALD1, TNXB, MIB2, SF3A2, TIMP2, TP53INP2, RP11-958N24.1, CLCN7, NDUFV1, TMEM59L, AGT, RGS11, HDAC5, FBRS, ITGA3, PLEKHM2
